# apical cortex

Organism: Mus musculus
Source: Gene Ontology annotations
Aspect: cellular component
Evidence codes: IBA biological aspect of ancestor; IDA direct assay; IEA electronic annotation; ISO sequence orthology; ISS sequence or structural similarity

The region that lies just beneath the plasma membrane on the apical edge of a cell.

Genes annotated directly (12):
- Khdc3 (KH domain containing 3, subcortical maternal complex member): located in, IDA (part of oocyte) PMID:18057100; IDA (part of egg cell) PMID:18057100; IDA (part of 2-cell stage embryo) PMID:18057100
- Fabp2 (fatty acid binding protein 2, intestinal): located in, ISO; IEA
- Nlrp5 (NLR family, pyrin domain containing 5): located in, IDA (part of oocyte) PMID:18057100; IDA (part of egg cell) PMID:18057100; IDA (part of 2-cell stage embryo) PMID:18057100
- Hamp (hepcidin antimicrobial peptide): located in, ISO
- Prkcz (protein kinase C, zeta): located in, IDA (part of trophectodermal cell; part of trophectoderm) PMID:15950600
- Sptbn5 (spectrin beta, non-erythrocytic 5): located in, IDA (part of cochlear inner hair cell) PMID:18796539
- Tchp (trichoplein, keratin filament binding): located in, ISS; ISO
- Sapcd2 (suppressor APC domain containing 2): located in, IDA PMID:26766442; IEA; ISO
- Myo5b (myosin VB): located in, ISS; ISO
- Insc (INSC spindle orientation adaptor protein): is active in, IBA
- Fabp1 (fatty acid binding protein 1, liver): located in, ISO
- Hamp2 (hepcidin antimicrobial peptide 2): located in, ISO

Further genes annotated to more specific terms (1):
- Gpsm2 (G-protein signalling modulator 2 (AGS3-like, C. elegans))

Identifier: GO:0045179
Parent terms: is a cell cortex region
Child terms with annotated genes: raps-insc complex (2)
